# left ventricular noncompaction

Organism: Xenopus laevis
Source: Alliance of Genome Resources disease annotations
Evidence codes: IEA electronic annotation

An intrinsic cardiomyopathy characterized by distinctive (spongy) morphological appearance of the LV myocardium.

Associated genes (4):
- dtna.L (dystrobrevin alpha L homeolog): implicated via orthology, IEA based on DTNA (Hsa)
- dtna.S (dystrobrevin alpha S homeolog): implicated via orthology, IEA based on DTNA (Hsa)
- mib1.L (MIB E3 ubiquitin protein ligase 1 L homeolog): implicated via orthology, IEA based on MIB1 (Hsa)
- mib1.S (MIB E3 ubiquitin protein ligase 1 S homeolog): implicated via orthology, IEA based on MIB1 (Hsa)

Further genes annotated to more specific terms (4):
- mybpc3.L (myosin binding protein C3 L homeolog)
- mybpc3.S (myosin binding protein C3 S homeolog)
- prdm16.L (PR domain 16 L homeolog)
- prdm16.S (PR domain 16 S homeolog)

Identifier: DOID:0060480
Synonyms: left ventricular hypertrabeculation; LVNC; ncCM; non-compaction cardiomyopathy
Parent terms: is a intrinsic cardiomyopathy; is a Isolated Noncompaction of the Ventricular Myocardium
Child terms with annotated genes: Dilated Cardiomyopathy with Left Ventricular Noncompaction (4)
